Organism: Homo sapiens
Source: Harmonizome dataset Pathway Commons Protein-Protein Interactions
Set type: interacting protein
Association: protein-protein associations from low-throughput or high-throughput protein-protein interaction data
Measurement: association by data aggregation

Genes (1594):
FERMT1, ABCB7, HCFC2, ETV6, RFC3, CCDC85B, CCT8, DDX1, RPL13, IL1B, THAP1, RPL18, KMT2D, PSMD1, BICRA, ARGLU1, BTRC, RFC5, MYO9B, PSMD12, PPM1D, CAVIN1, CUL3, INO80E, RANBP2,
MYH10, EIF4G3, CPSF3, TEX2, DEPDC7, LGALS3BP, GANAB, MRE11, BRD2, PRKAA2, QPCTL, IPO13, SMC4, YBX3, COPS6, KRT2, ATP5PO, SNAPC4, PSMD6, UBA1, CPSF2, EIF4A1, LARP1, MELK, SERBP1,
GPRC5A, COPE, LENG9, AXIN1, CHD7, MAX, COPS3, TUBB2A, MPDZ, FERMT2, PALS1, ZFHX3, RBM14, PRDX6, KRT5, VASP, RBM4, FANCD2, PLOD2, TNK2, EIF2S2, PSMD5, NIBAN2, IK, HSPH1,
SRRM1, ECT2, UBE2L3, CDC20, GATAD2B, PPP2R2D, RNGTT, NEK9, EXOC1, YWHAE, ZNF703, PTPN14, SMARCC2, IKBKE, SEC23B, AP1B1, TRUB1, KRT7, RPN2, GCDH, ANXA2, LARP4B, MAPK8, RPS3, HSPA6,
SMARCC1, CLTC, RPL23A, KRT14, DHX9, CHD1L, THRAP3, PREX2, DYNC1H1, CNOT1, ATP5F1C, UBE2Q1, LBX2, ELFN1, RNF17, LUC7L2, MYL6, CFL1, ARHGAP1, TKT, EIF4A2, ZNFX1, SMARCAD1, WDR18, IARS1,
TAF15, CROCC, PPIA, MORF4L1, NDUFS1, MLEC, MUC3A, SEC31B, PRXL2A, PSMD7, KRT6A, PNN, SF3A2, COPG1, SDF4, KRT10, CLIC1, RBFA, FZD10, DOCK8, GRK5, BCAP31, PSMC6, DUSP15, S100A9,
MYO5C, SPTBN1, RPL4, MTREX, HSPE1, PRR11, PRDX3, CNDP2, YWHAG, ZNF326, MIB1, ETV3, OTUB1, UTRN, PUM2, YWHAQ, PSMA5, SLC25A11, CAD, PSMD8, LDLRAP1, CAPRIN1, PRKAG2, EIF2S3, CTBP1,
MYH9, FKBP8, SH3RF1, PML, HRNR, TANC2, DNAJB6, EXOC5, PRKCA, SFI1, CSMD2, CKAP4, HDLBP, UBTF, NCOR2, PLK1, ZC3H7B, CNOT4, SYNCRIP, MAD2L1, CEPT1, MED14, PDS5B, DDX19A, RNH1,
DHX58, ACAA1, FLNA, GTF3C4, TNIK, MOGS, ERCC1, HTATSF1, CHD4, ANXA7, GPR158, HSPA12A, GCN1, CDK1, SSBP1, HNRNPAB, PLEKHH1, PITX2, ALPK3, SEC22B, PSMB1, TPX2, FASTKD1, STK33, SEC61A1,
ANAPC2, PKLR, TRIM21, SYMPK, RPS29, VCL, JMJD6, NIP7, PPP2R1A, DDX20, LAS1L, PSMA6, HADHA, TPR, API5, RFX5, PPP2R5B, ARF4, AKAP8L, SLC25A1, KRT13, THOC1, ULK3, AZI2, SNX2,
PHF20, KRT18, MAP1B, ACO2, ACTR2, HNRNPA3, STK4, KRT17, ACTB, MRGBP, EEF1D, ALDOA, GSK3B, AASS, NACC1, RAB11FIP5, CDK9, ARPC4, PRPF19, FASN, PSMC3, ANXA11, LRP1B, SCAF8, KPNA1,
BRD8, CCT5, FBL, ANAPC7, YTHDC2, CHMP2A, DYNLL1, RGPD6, TAF12, DNAJC13, MRTFA, AP2M1, SF3A1, RPL11, MAP1A, FAF2, ZZEF1, NDC80, OAZ3, OLA1, EIF4A3, SHROOM3, PSMC2, TUBA3C, SNRPE,
DCTN2, COPG2, DYNC1I2, PSMD13, RBM17, REX1BD, MARK4, WIZ, MAGI1, DHX29, NME1, SRSF7, ANAPC11, RPRD2, ELOC, HSPA5, PBRM1, ADAMTS20, ILF2, TRIP12, LONP1, UGDH, FBXW8, EIF4ENIF1, COPS5,
CUL5, TNR, ATP2A2, KRT15, EFTUD2, SGPL1, RALGAPA1, GAK, U2AF2, THOC2, DYNC1LI2, ATR, SYK, NCAPH, SEC23A, TARDBP, MED16, POLR1C, CSNK2A2, PSMD10, SURF4, NR2F6, PDPK1, EPRS1, ETFA,
FIS1, UBE2D1, EPB41L3, PGK1, CBFB, VPS45, ACIN1, MAGEE2, RPL26L1, RPS26, CDV3, SDHA, PSME2, YLPM1, POP4, CAT, PPP2R5E, NUP98, SMC6, HLA-B, ARFIP1, RPS6KA4, HADHB, INPP4B, ADRM1,
SIN3A, PSMA3, CAMKK2, NAT10, ACTR1A, UNC45A, AURKA, CSK, SIK2, NUDC, SEM1, GTF3C5, DDR1, EGFR, STAU1, RFX1, EEF1G, ABCA9, SRPRB, TAF5L, PLA2G4A, CDK5RAP2, ARFGEF2, GTF3C3, EIF4G1,
SEPTIN7, EXOC4, RPL10A, TNFRSF10D, ABCD3, RAD21, UBB, ATP5F1B, TUBB, SMURF2, MARS1, ACLY, SMCHD1, WDR33, CTNND1, RPS10, RACGAP1, AHNAK, PSMA8, KIFBP, PGD, RPS21, OAT, PPP1CA, POLR3D,
ABCF3, COPA, H4C6, ANXA1, RUVBL1, STAB1, ZNF121, LGALS7B, EEFSEC, MCF2L2, CHTF18, RPS16, FRMD6, PSME4, CYBA, COPB1, POLG, RAE1, RPL23, FANCM, KANK2, MAP3K11, HNRNPUL2, HSPD1, DDX39B,
TNPO2, TMED9, NFIC, RNF130, TNFAIP2, APEX1, DCLRE1B, YY1, TUBGCP4, LUZP1, EXOC7, ZBTB18, EBNA1BP2, TUBB3, RANGAP1, TANK, PTBP2, KPNB1, GTF3C1, POLR2E, LRWD1, DDX47, DARS1, CDK12, SMN2,
RRBP1, TNKS, RPS11, MYBBP1A, RPS6KA1, RPL10, AARS1, OBSL1, SEC11C, PRRC2A, CPNE3, RPS12, CLEC11A, TIMM44, IPO4, DDB1, PCBP2, PPT1, ANP32B, PCNT, RPSA, IDH3G, RPL36, PSMB8, FTSJ1,
PPP2R5A, NUP133, ETF1, PCK1, SQSTM1, CEP55, RCOR1, RIOK1, RAP2C, RPL15, TUBA1A, MAP3K5, CDC27, PRKACA, OPA1, SERPINB12, PRICKLE1, PRKAB1, ACACA, KIF21A, KPNA4, NUMA1, ERCC3, PWP1, NUP107,
GNA14, UBA5, SNRPD2, PSMB2, NME2, CNOT10, UBL4A, DHX15, RAD23B, FBXO25, TGM3, PSTPIP2, DENND3, BAHCC1, TMED2, CAMK2G, GMPS, CUL1, VRK1, LAMB2, U2SURP, SIPA1L3, FAM120A, BRIX1, YWHAB,
XRN2, MIDEAS, CLSTN1, ACTR8, HSP90AA1, ACOX1, CYP2U1, TMX1, EIF3I, SRP14, RPS5, ITCH, OAZ1, SUMO1, NSDHL, STAG1, SNUPN, USP14, EIF3H, XPO6, RPS6KA3, TPH1, HEBP1, PRKCSH, IQGAP3,
RBMX, MCM5, RPL13A, UMPS, HIRA, ALDOC, DPM1, POLR3E, RAF1, PFKM, PRCC, CHD3, PLOD3, NT5C2, ILF3, MRPS16, BTAF1, ATP5MF, UBC, DMAP1, UBE2M, HACD3, NFIL3, BCR, AP3D1,
KIAA0319, MATN4, SLC25A12, GTPBP1, STK24, AFG2A, CCT4, CTNNA1, SIK3, TPM1, SRP72, DCPH1, PRPF6, PSMD3, AURKB, CTSD, NONO, IQGAP2, TUBGCP2, PDIA4, DDX46, RPL31, NPR1, EIF3F, HSPA4,
PLEC, GOLGA2, OTUD4, RPL27A, RPS6KA6, SMARCB1, YBEY, XRN1, PDHA2, EXOSC1, H1-1, EIF3D, LCN12, DSG1, OPHN1, ATIC, PRPF8, C4A, EDC4, IDH2, NACA, EEF1A2, NDUFS3, APOB, CNOT3,
CCM2L, PTBP3, PSMB4, TOP1, RPS19, FERMT3, MATR3, EEF2, PHGDH, ORC3, GEMIN6, KRT8, PELO, MED4, RTCB, MCM7, CFAP91, ZBTB7C, DDX42, LRRC1, ELOB, HIGD1A, RNF2, PIAS3, HNRNPR,
UBE2C, DYNC1LI1, TSG101, HNRNPUL1, DNAJA1, MED12L, PPL, NSUN2, KRT19, RPLP1, MCRS1, PTGES2, DSP, IDH3A, ASS1, CCT7, SPR, NIPBL, ARFGAP1, RPL7, SPTAN1, MFHAS1, DNAJB12, HSP90AB1, YBX1,
SENP3, CNOT11, FBXO22, AFG2B, ALDH3A2, PAAF1, EHD1, AIFM2, PRPF4, HNRNPU, SRSF3, MAP7D1, SHE, MACF1, KIF2C, TUBA4A, SNRPD3, ACTL6A, RPL27, KRT4, ANP32A, PRMT1, EIF5B, RELA, IPO7,
RAB10, SNRPD1, HNRNPA1, WDR1, SBNO2, ATP5F1A, PKN2, WDR5, TCP1, PFDN2, SPEN, CLTCL1, MAGEB10, DNAH8, NRDC, TRAF6, FLG2, ANAPC1, RBM45, DNAJA2, ALDH1B1, SMC3, IRS4, CLP1, SRRM2,
DIAPH3, DDX6, GSDME, CDK2, KLHL12, PRKAG1, MAP7, DDX17, SNX12, CHD8, HIC2, ATXN7, UPF2, PHF6, PRKDC, PARVA, ABCA1, MAGED2, PTK2B, PDHB, PTBP1, BPTF, HERC2, PUF60, KPNA2,
TPP1, NOP2, AAK1, RANBP9, HSPA9, CCNE2, CCT6A, HAUS7, SF3B3, CDC23, CPSF4, PPP2R3B, SNRPF, NUP37, UBE2N, DDX24, GAPDH, ELP1, DCD, HNRNPA0, HNRNPD, TTN, RPL37A, RNF146, CKAP5,
EIF2D, KANSL1, INO80D, PTPN2, NELFCD, PURA, AIMP1, RPS25, ALB, PRKCD, HDAC6, GNB3, FN1, GOLGB1, DDX23, PADI2, LRRC40, ADNP, AIMP2, USP11, XPOT, SRPK1, RBFOX2, BRD4, PSMB5,
CCNA1, KALRN, PARVB, EP400, FIP1L1, ERP44, GNAS, CCN1, MAP3K7, GSN, COPS8, TUBA1C, PSMD11, DDX3X, ACAD9, PUS1, PRDX1, BUB1, EXOSC6, PFKL, BID, HLTF, KCNG3, MDH2, PMS1,
NIF3L1, PRPF3, INTS12, WRNIP1, CLASP1, MTRF1, RAN, BZW1, H2BC13, RPL35A, GEMIN5, MAP2K3, TOP2A, APP, FLII, PABPC1, MAST4, NR2C2, RPS3A, RPS18, JUP, RRP1B, ERAL1, USP48, VPS51,
DACT1, PRKAB2, NUF2, RFC2, ELAVL1, H2AZ1, NAIP, POLR2B, NPTX2, MSH6, KLF10, SACS, COL8A1, STRAP, MAP2K2, NOS2, HOXB5, KIF20B, RXRB, NUMB, CCNB1, SFPQ, DNAJC10, SEC24C, ZNF354B,
TRIM28, PDLIM4, VPS33B, METTL13, WIPF1, MYC, GSPT1, MAP2K7, ARID4B, AKAP8, KRT77, NUCLEOLIN, RBM15, VPS33A, SNRPA1, TMPRSS11A, CPSF7, CPSF1, ATRX, RPS27, MDM2, MTHFD1, CDC16, TLN2, MSH3,
AGK, CLINT1, KCMF1, PRP4K, ATAD3B, RPS28, HECW1, HNRNPH1, ZNF586, AP3B1, MARK3, TMED10, FER, DAGLB, BLM, WAPL, CAMK1D, TRAK1, PFN1, PDIA3, IPO5, PPP2R1B, RIMS2, PRPF40A, ERBIN,
ZNF740, IDS, EIF3G, SHMT2, FAM117B, SLC25A13, INTS8, HUWE1, CDKN2AIP, HSPB1, UBR2, ABCF1, ACTR5, PARP1, MRPS34, HSPA2, TAOK1, EIF2S1, CALD1, INTS13, RAB7A, TBL1XR1, TBL2, DOCK5, PGM2,
RPS4X, PIM1, RPL5, ERCC6L, JMJD1C, CSNK2A1, INO80, RPS9, TAF9, RPL7A, ORC2, EIF3C, S100A8, EXOC3, RBM10, GPI, UQCRFS1, MLKL, EPS8L2, HSP90B1, CARD10, SMARCA4, FEN1, NSUN5, NUP93,
ELF2, H2BC14, AGRN, CDK3, LMNA, RPS15A, TIAL1, MUC5AC, HSPA8, SMYD4, ZC3H18, EIF2B4, CSTF3, RBX1, PALD1, RPL19, PPA2, PIGK, SUCLG2, DOCK1, AP2B1, FAF1, RPP30, NPC1L1, LARS1,
GLI3, SUFU, KTI12, ENAH, MBD3, PPFIA1, EIF3A, UCHL5, EXOSC10, RBBP5, PKP3, GTPBP4, RFX7, PLRG1, TRRAP, GULP1, USP10, TRAP1, EXOC2, KIF27, RPL3, FYTTD1, TMOD3, ACOT8, KRT6B,
EIF3E, ATP1A1, AGPAT1, DLAT, GOT1, RUNX1, HBS1L, CSE1L, P4HB, CAVIN3, XKRX, NDUFA5, HNRNPM, AJAP1, ILK, ATP6V1D, IGF2BP1, C1QBP, USP39, CAPZA1, DPF2, DNM2, TNPO1, SPTLC1, HYOU1,
PARP4, PSMA7, SRSF6, TPI1, H2AC4, DNAJA3, PCBP1, PDLIM7, PSMD14, BCLAF1, DDX21, CALR, SRSF2, GABRR1, RAB1A, INSM1, NOMO2, GARS1, NUP155, GNL3, DIRAS2, DIMT1, XRCC5, LRRC47, ALYREF,
LOX, PPP6C, GFPT1, PKN1, KIF12, SNRNP200, EIF3L, PSMA2, MTA2, SF3B2, ACTC1, TOP3A, SCRIB, PCK2, SLC25A10, PRKN, FZR1, CKS1B, POLE, NEURL4, ASNS, PLEKHO1, RPS24, RARS1, SREK1,
PRKAR2A, COPS2, PSMD4, LIMS1, STAT3, EHD4, BZW2, JUN, ANAPC4, COPS7A, ESYT1, SGO2, YWHAZ, U2AF1, RPL14, NSF, RAD50, MYO15B, AP4B1, YEATS4, TUFM, OBSCN, ZNF541, TUBA3E, G3BP2,
SHANK2, PCF11, NAP1L1, PARD3, IDH3B, RPL17, SND1, PKM, SUB1, BUB1B, GPS2, EEF1A1, HSD17B4, CSF1, PYGB, LRPPRC, NF1, IPO9, SNAI2, CHEK1, SCYL2, PRKAA1, KCNQ1, KIF11, SRP19,
NCAPD2, PPP2CA, PICALM, OXSR1, SHOC2, CAMK2D, ZNF106, KRT9, UBE2E1, NUDT21, TRMT1L, XPO5, HNRNPK, SMC1A, ROCK2, MTA3, MCTP2, TUBB4B, RIF1, TRIP13, CCT3, SRSF4, MAPK14, SMTN, SAMD9L,
SACK1H, UBE3C, TBK1, TTK, ATAD3A, RPS20, BCAS2, TNKS2, MORF4L2, SRSF1, CALCOCO2, KMT2A, TP53, RACK1, TNK1, INTS6, RPN1, LGALS1, RPL12, CHERP, GSK3A, RPS13, SARS1, HNRNPF, CDK5,
CCT2, YAF2, BAZ1A, DOCK2, FLNB, MYO9A, ABRAXAS2, TLN1, ZNF281, SNRPA, SUCLG1, USO1, NCAPG, EHHADH, MAP3K1, NQO2, UGGT1, IGF2BP3, MET, KTN1, SMARCE1, HDAC1, SHC1, RPL24, USP9Y,
NDUFS2, TTC27, RPL8, GRWD1, TUBG1, RPS6, TAGLN2, EPC1, SRSF11, DNM1L, DSC1, EWSR1, SUPV3L1, SRP68, ARCN1, DDX19B, APBB1IP, DDX52, RUNX2, CHAF1B, RPL6, SRP9, EZR, AHNAK2, CTR9,
DHX8, PPP2CB, NBN, UBN1, HNRNPA2B1, DDX51, XYLT1, RBM7, REL, SKP1, PPIP5K2, ITPK1, PSMD2, RALY, CSNK1A1, CENPV, ACACB, ATG5, PPP2R5C, COPB2, TUBA1B, RPS7, SLC3A2, FKBP1A, ATG4C,
RING1, ARF5, PLCB3, PAXIP1, LMO7, RBBP4, HMGB1, FOSL2, ANAPC5, SMARCD1, TMPO, DIAPH1, ZBTB40, RAD23A, ARID5B, SUGT1, PELP1, HELLS, ZC3HC1, NOLC1, ANAPC10, VCP, SNRNP70, CACNA1G, GEMIN4,
MYO1D, TRIM25, INO80C, INTS1, SUCLA2, BRWD1, USP36, SNX19, SUV39H1, EPPK1, IGF2BP2, KARS1, GATAD2A, NCOR1, SERPINH1, SF3A3, CAND1, APC, TRABD2A, ARHGEF1, RPS6KB2, MARK2, SKP2, FUBP1, TWF1,
PPP2R5D, PSME1, HEBP2, SNW1, SMARCA5, SPATA31H1, UBE2S, PIK3R4, CCNA2, TMEM131L, PFKP, NRG1, POLR1A, STK10, SEH1L, NPM1, PRDX2, SARS2, MED12, TNFRSF18, RPS27L, IDH1, PSMC5, ARHGEF2, MAD1L1,
SF3B1, DENND6B, SYNE1, DYNLRB1, TOX4, FANCI, ITGAL, ARL1, RBM39, INO80B, PRG4, MSH2, MYO18A, CDC5L, SNRNP40, ARG1, VIM, SART1, RAVER1, DRG1, AP2A1, HDHD5, TUBB1, RPS2, INTS3,
FOXC2, CHLSN, LYZ, HDAC2, GTF2I, XRCC6, HASPIN, ATM, NUAK1, FBXW7, MLH1, SRSF5, PAK4, KRT78, RNF20, SMARCA2, TENM2, MARK1, RRM1, G6PD, IRAK1, ARAP1, KHDRBS1, SF3B4, BUB3,
UBA52, MRPS22, DTD1, KNL1, CNOT12, FHOD1, KRT16, MDN1, PSMB7, DDX5, CAPG, VPS36, TBKBP1, BMP2K, PMS2, NR2F2, CWC15, NFKB1, SRP54, IQGAP1, HNRNPDL, NFKB2, EIF3B, EHMT1, ST6GALNAC6,
CCNE1, CCNT1, TFPT, POLD1, QARS, BCL7C, HNRNPC, PSMB6, ITGB4, PSMC4, DST, SQOR, SMARCAL1, KDM1A, DIP2B, HACL2, RNF32-DT, NDUFA8, DDOST, AMER1, PABPN1, TNS2, ABCB1, PSMA4, H3-3A,
RAD18, ARF1, ACTN1, MAP2K4, RPL30, TUBGCP3, DDX41, PRKAR1B, OAZ2, XPO1, MVP, CTTN, TXN, PSMA1, ASAH1, PABPC4, ARID1A, EIF4G2, HNRNPL, TRPM1, CEP170, KRT1, KYNU, SSUH2, RPS8,
RUVBL2, MMS19, NOP56, TUBB6, WDR77, FUS, NELFB, ABRA, TWNK, RPS14, NHERF1, ALDH18A1, EEA1, POLR2A, NUP153, HOXA10, DDX39A, RPS23, GTF3C2, NAV3, LIMA1, RPLP0, FRMPD4, SUPT16H, TXNL1,
HK1, TDG, RPS27A, CDC73, KRT73, HSPA1B, SEPTIN9, RPL22, DTYMK, ANLN, MAPKAP1, MPP2, POLR3A, RBBP7, SMC2, FBXO6, ZNF638, BABAM1, TFG, IL16, USP24, SNRPB2, TP53BP1, BRD10, PSMB3,
WDFY3, RAG1, GYS1, PHB1, CS, IMMT, KRT80, DCTN1, PAK1, BRD7, CNTN5, HIP1R, DLST, RFC4, POGZ, CDC42EP1, STAG2, AQR, BAG3, PDCD6IP, SETX, ACTN4, LDHA, NPEPPS, DIDO1,
SLIT2, SUMO2, MCM4, MRPL14, SSR4, UPF1, ENO1, CDC26, P4HA1, RPL18A, PUM1, COPS4, ABAT, KLB, STK3, ECPAS, TAF2, KIF4A, NFRKB

Set: PSMC1
proteasome (prosome, macropain) 26S subunit, ATPase, 1. The 26S proteasome is a multicatalytic proteinase complex with a highly ordered structure composed of 2 complexes, a 20S core and a 19S regulator. The 20S core is composed of 4 rings of 28 non-identical subunits; 2 rings are composed of 7 alpha subunits and 2 rings are composed of 7 beta subunits. The 19S regulator is composed of a base, which contains 6 ATPase subunits and 2 non-ATPase subunits, and a lid, which contains up to 10 non-ATPase subunits. Proteasomes are distributed throughout eukaryotic cells at a high concentration and cleave peptides in an ATP/ubiquitin-dependent process in a non-lysosomal pathway. An essential function of a modified proteasome, the immunoproteasome, is the processing of class I MHC peptides. This gene encodes one of the ATPase subunits, a member of the triple-A family of ATPases which have a chaperone-like activity. This subunit and a 20S core alpha subunit interact specifically with the hepatitis B virus X protein, a protein critical to viral replication. This subunit also interacts with the adenovirus E1A protein and this interaction alters the activity of the proteasome. Finally, this subunit interacts with ataxin-7, suggesting a role for the proteasome in the development of spinocerebellar ataxia type 7, a progressive neurodegenerative disorder. [provided by RefSeq, Jul 2008] (NCBI Entrez Gene Database, 5700)
Link: http://www.ncbi.nlm.nih.gov/gene/5700
